Organism: Rattus norvegicus
Source: miEAA, miRWalk GO mature

microRNAs (4):
- rno-miR-320-3p
- rno-miR-378a-3p
- rno-miR-214-3p
- rno-miR-133b-3p

microRNA set: GO0004713 protein tyrosine kinase activity
